GO term: regulation of nuclear-transcribed mRNA catabolic process, nonsense-mediated decay
Species: Macaca mulatta
Database: Gene Ontology annotations
Description: Any process that modulates the frequency, rate or extent of nuclear-transcribed mRNA catabolic process, nonsense-mediated decay.
Identifier: GO:2000622
Synonyms: regulation of mRNA breakdown, nonsense-mediated decay; regulation of mRNA catabolic process, nonsense-mediated; regulation of mRNA catabolism, nonsense-mediated; regulation of mRNA degradation, nonsense-mediated decay; regulation of nonsense-mediated mRNA decay; regulation of nuclear mRNA catabolic process, nonsense-mediated decay
Parent terms: is a regulation of mRNA catabolic process
Regulates: regulates nuclear-transcribed mRNA catabolic process, nonsense-mediated decay
Child terms with annotated genes: negative regulation of nuclear-transcribed mRNA catabolic process, nonsense-mediated decay (7)
Aspect: biological process
Evidence codes: IEA electronic annotation

Genes annotated directly (3):
- CASC3 (CASC3 exon junction complex subunit): involved in, IEA
- EIF4A3 (eukaryotic translation initiation factor 4A3): involved in, IEA
- RBM8A (RNA binding motif protein 8A): involved in, IEA

Further genes annotated to more specific terms (7):
DHX34, UPF3A, NBAS, HNRNPAB, APOBEC1, A1CF, PABPC1
